long QT syndrome 11
Xenopus tropicalis, Alliance of Genome Resources disease annotations

A long QT syndrome that has material basis in dominant inheritance of mutation in the AKAP9 gene on chromosome 7q21.2.

Identifier: DOID:0110652
Synonyms: AKAP9-RELATED CONDITION; LQT11
Parent terms: is a autosomal dominant disease; is a long QT syndrome
Evidence codes: IEA electronic annotation

Associated genes (1):
- akap9 (A-kinase anchoring protein 9): implicated via orthology, IEA based on AKAP9 (Hsa)
